Organism: Homo sapiens
Source: Harmonizome dataset PID Pathways
Set type: pathway
Association: protein-pathway associations from curated pathways
Measurement: association by literature curation

Genes (30):
AKT1, AR, CDC42, CREB1, FOS, GNAI1, GNAI2, GNAI3, GNAO1, GNAZ, GNB1, GNG2, GNRH1, HRAS, MAP2K1, MAP2K2, MAPK1, MAPK3, PELP1, PIK3CA, PIK3R1, PLCB1, PLCB2, PLCB3, PLCG1,
PLCG2, RAC1, RAF1, SHBG, SRC

Gene set: Nongenotropic Androgen signaling
Link: http://public.ndexbio.org/#/network/843e2f77-6194-11e5-8ac5-06603eb7f303
